regulation of cell cycle
Candida albicans SC5314, Gene Ontology annotations

Any process that modulates the rate or extent of progression through the cell cycle.

Identifier: GO:0051726
Synonyms: cell cycle modulation; cell cycle regulation; control of cell cycle progression; modulation of cell cycle progression; regulation of cell cycle progression; regulation of progression through cell cycle
Parent terms: is a regulation of cellular process
Regulates: regulates cell cycle
Child terms with annotated genes: regulation of mitotic cell cycle (87); regulation of cell cycle process (116); negative regulation of cell cycle (70); positive regulation of cell cycle (46); regulation of meiotic cell cycle (22)
Aspect: biological process
Evidence codes: IBA biological aspect of ancestor; IEA electronic annotation; IGI genetic interaction; IMP mutant phenotype; ISS sequence or structural similarity

Genes annotated directly (11):
- CAALFM_CR09660WA (uncharacterized protein): acts upstream of or within, IEA
- CCJ1: acts upstream of or within, IMP PMID:33472984
- CCN1 (Ccn1p): acts upstream of or within, IMP PMID:10330142
- CDC28 (cyclin-dependent serine/threonine-protein kinase): acts upstream of or within, IGI with SGD:S000000364 PMID:7830719
- CLN3 (cyclin): acts upstream of or within, IMP PMID:15643065
- DOT1 (histone methyltransferase): acts upstream of or within, IEA
- GSP1 (Ran GTPase): acts upstream of or within, ISS PMID:10854789
- HSL1 (protein kinase): acts upstream of or within, IMP PMID:15659158
- KRP1: acts upstream of or within, IMP PMID:34764269
- NRM1 (Nrm1p): acts upstream of or within, IMP PMID:22463761
- RHT1: acts upstream of or within, IMP PMID:41105619

Genes annotated directly: involved in, IBA (9):
- BIR1
- CAALFM_C206090WA (uncharacterized protein)
- CAALFM_C300790WA (serine/threonine protein kinase)
- CKA1 (casein kinase 2 catalytic subunit)
- CKA2 (casein kinase 2 catalytic subunit)
- JAB1 (COP9 signalosome catalytic subunit)
- KIN28
- SAK1
- TSC2 (Tsc2p)

Further genes annotated to more specific terms (120):
- CAALFM_C112660WA (coiled-coil domain-containing protein)
- HMO1 (Hmo1p)
- GCN2 (serine/threonine-protein kinase)
- CDC27 (anaphase promoting complex subunit)
- YPT31 (Rab family GTPase)
- CAALFM_C105370CA (protein kinase)
- CAALFM_C703480WA (Arf family guanine nucleotide exchange factor)
- CSC25 (Ras family guanine nucleotide exchange factor)
- AHR1 (Zn(II)2Cys6 transcription factor AHR1)
- RTS1 (protein phosphatase 2A regulatory subunit)
- HST7 (mitogen-activated protein kinase kinase)
- RCK2 (serine/threonine protein kinase)
- EIP1
- DBF4 (protein serine/threonine kinase activating protein)
- CKS1 (cyclin-dependent protein kinase regulatory subunit)
- CLB2 (B-type cyclin)
- SPO22 (Spo22p)
- VIP1
- CDH1 (Cdh1p)
- CDC45 (DNA replication initiation factor)
- CLB4 (B-type cyclin)
- SFP1 (zinc-coordinating transcription factor)
- CDC23 (anaphase promoting complex subunit)
- GCN1 (Gcn1p)
- SOL1 (Sol1p)
- SHA3 (putative serine/threonine protein kinase)
- GLE2 (RNA export factor)
- SKY1
- RAD53 (serine/threonine/tyrosine protein kinase)
- CDC55 (protein phosphatase 2A regulatory subunit)
- MKC1 (mitogen-activated serine/threonine-protein kinase)
- SDS24 (Sds24p)
- CAALFM_C106420CA (uncharacterized protein)
- CAALFM_C101180CA (uncharacterized protein)
- HTA1 (Hta1p)
- CAALFM_C402700WA (uncharacterized protein)
- RFC2 (replication factor C subunit 2)
- FRK1
- ACE2 (DNA-binding transcription factor)
- CDC4 (SCF ubiquitin ligase complex subunit)
- CDC14 (phosphoprotein phosphatase)
- CAALFM_C604120CA (uncharacterized protein)
- TOR1 (phosphatidylinositol kinase-related protein kinase)
- BUB1 (protein kinase)
- CDC6 (AAA family ATPase)
- CAALFM_C400030CA (uncharacterized protein)
- DDC1 (Ddc1p)
- RAD9 (chromatin-binding protein)
- MPS1 (serine/threonine/tyrosine protein kinase)
- CDC15 (serine/threonine protein kinase)
- GIN4 (protein kinase)
- ESP1 (separase)
- MFALPHA (mating pheromone alpha)
- MAD2 (spindle checkpoint protein)
- CAALFM_C204740CA (uncharacterized protein)
- CAALFM_C208380CA (protein kinase activating protein)
- SGO1 (Sgo1p)
- MEC1 (protein kinase)
- BUB3 (Bub3p)
- SWI4 (SBF complex DNA-binding subunit)
- CAALFM_C600770CA (uncharacterized protein)
- CDC5 (polo kinase)
- CAALFM_C112430WA (uncharacterized protein)
- KIN3 (serine/threonine protein kinase)
- YBL053 (Ybl053p)
- RGD1 (Rgd1p)
- CMP1 (calcineurin catalytic subunit A)
- CDC24 (Rho family guanine nucleotide exchange factor)
- ROM2 (Rho family guanine nucleotide exchange factor)
- MIH1 (putative tyrosine protein phosphatase)
- CAALFM_C701270CA (uncharacterized protein)
- CSM3 (Csm3p)
- CAALFM_C600260WA (ubiquitin-conjugating protein)
- PPH21 (phosphoprotein phosphatase 2A catalytic subunit)
- CAALFM_C207530CA (serine/threonine protein kinase)
- IPL1 (aurora kinase)
- TEL1 (DNA-binding protein kinase)
- GIN1 (chromatin-modulating protein)
- SWE1 (tyrosine protein kinase)
- PSY4
- SSK1 (mitogen-activated protein kinase kinase kinase)
- GLC7 (type 1 serine/threonine-protein phosphatase catalytic subunit)
- MRE11 (MRX complex nuclease subunit)
- SDS22 (type 1 protein phosphatase-activating protein)
- BFA1 (Bfa1p)
- ORC1 (origin recognition complex subunit 1)
- TFB3 (TFIIH/NER complex subunit)
- DUN1 (serine/threonine protein kinase)
- CDC42 (Rho family GTPase)
- UBI4 (ubiquitin)
- CDC7 (serine/threonine protein kinase)
- RIM15 (protein kinase)
- USO5 (Uso5p)
- CAALFM_CR10610CA (anaphase promoting complex subunit 11)
- BMH1 (14-3-3 family protein)
- SSU72 (RNA polymerase II subunit A C-terminal domain phosphatase)
- MEC3 (Mec3p)
- SAL6 (Sal6p)
- UBC4 (E2 ubiquitin-conjugating protein)
- KAR9 (Kar9p)
- CAALFM_C702780WA (Ran guanyl-nucleotide exchange factor)
- CST20 (mitogen-activated protein kinase kinase kinase kinase)
- DBF2 (serine/threonine-protein kinase)
- CAALFM_C600540WA (uncharacterized protein)
- CAALFM_C405340WA (anaphase promoting complex subunit)
- CMK2 (calmodulin-dependent protein kinase)
- BUB2 (Bub2p)
- PHO85 (cyclin-dependent serine/threonine-protein kinase)
- ADA2 (chromatin-binding transcription regulator)
- MOB1 (Mob1p)
- HOG1 (mitogen-activated protein kinase)
- TEM1 (Ras family GTPase)
- HRR25 (serine/threonine protein kinase)
- CAALFM_C306810WA (anaphase promoting complex subunit 2)
- ZDS1 (Zds1p)
- CAALFM_C405220CA (anaphase promoting complex subunit 5)
- CAALFM_C307110WA (uncharacterized protein)
- RAD50 (MRX complex DNA-binding subunit)
- RHO1 (Rho family GTPase)
- APC1 (anaphase promoting complex subunit 1)
